# 15386437-table2

Organism: Homo sapiens
Source: Harmonizome dataset GeneSigDB Published Gene Signatures
Set type: PubMedID
Association: gene-PubMedID associations by PubMedID of publication reporting gene signature
Measurement: association by data aggregation

Genes (44):
- SLC7A5 (solute carrier family 7 member 5)
- CFHR3 (complement factor H related 3)
- GABARAP (GABA type A receptor-associated protein)
- MT1H (metallothionein 1H)
- USPL1 (ubiquitin specific peptidase like 1)
- NME1 (NME/NM23 nucleoside diphosphate kinase 1)
- PFN1 (profilin 1)
- FOSL1 (FOS like 1, AP-1 transcription factor subunit)
- ATF4 (activating transcription factor 4)
- SLC3A2 (solute carrier family 3 member 2)
- HSPA1L (heat shock protein family A (Hsp70) member 1 like)
- RPL10 (ribosomal protein L10)
- POLR2J2 (RNA polymerase II subunit J2)
- PSMD2 (proteasome 26S subunit ubiquitin receptor, non-ATPase 2)
- MT1X (metallothionein 1X)
- STK38L (serine/threonine kinase 38 like)
- PDAP1 (PDGFA associated protein 1)
- CIB1 (calcium and integrin binding 1)
- DLC1 (DLC1 Rho GTPase activating protein)
- RAB40B (RAB40B, member RAS oncogene family)
- SAP30BP (SAP30 binding protein)
- BCAP31 (B cell receptor associated protein 31)
- MFGE8 (milk fat globule EGF and factor V/VIII domain containing)
- CDK4 (cyclin dependent kinase 4)
- AARS1 (alanyl-tRNA synthetase 1)
- PDCD1 (programmed cell death 1)
- TPM2 (tropomyosin 2)
- AKAP12 (A-kinase anchoring protein 12)
- VIM (vimentin)
- AQP4 (aquaporin 4)
- RPL32 (ribosomal protein L32)
- MYC (MYC proto-oncogene, bHLH transcription factor)
- AGER (advanced glycosylation end-product specific receptor)
- TMSB10 (thymosin beta 10)
- CD40 (CD40 molecule)
- CCT4 (chaperonin containing TCP1 subunit 4)
- PTP4A1 (protein tyrosine phosphatase 4A1)
- PMS2 (PMS1 homolog 2, mismatch repair system component)
- ATP6V0B (ATPase H+ transporting V0 subunit b)
- MAT2A (methionine adenosyltransferase 2A)
- NDUFA13 (NADH:ubiquinone oxidoreductase subunit A13)
- PSMB5 (proteasome 20S subunit beta 5)
- CNIH1 (cornichon family member 1)
- MT1G (metallothionein 1G)

Study: PMID:15386437
Link: http://genesigdb.org/genesigdb/signaturedetail.jsp?signatureId=15386437-table2
